Organism: Homo sapiens
Source: Enrichr library Rummagene signatures
Set type: gene sets mined from supplementary tables of open-access papers
Resource: https://rummagene.com/

Labelled up (88):
- DDX39A (DExD-box helicase 39A)
- AGO2 (argonaute RISC catalytic component 2)
- CYTH3 (cytohesin 3)
- POLG (DNA polymerase gamma, catalytic subunit)
- H1-0 (H1.0 linker histone)
- RANBP6 (RAN binding protein 6)
- USP20 (ubiquitin specific peptidase 20)
- SUGP2 (SURP and G-patch domain containing 2)
- ATP13A2 (ATPase cation transporting 13A2)
- PI4KA (phosphatidylinositol 4-kinase alpha)
- ELF1 (E74 like ETS transcription factor 1)
- UGCG (UDP-glucose ceramide glucosyltransferase)
- MED23 (mediator complex subunit 23)
- PDE4DIP (phosphodiesterase 4D interacting protein)
- PALLD (palladin, cytoskeletal associated protein)
- BZW1 (basic leucine zipper and W2 domains 1)
- BRD9 (bromodomain containing 9)
- WDR24 (WD repeat domain 24)
- GALT (galactose-1-phosphate uridylyltransferase)
- GNPTG (N-acetylglucosamine-1-phosphate transferase subunit gamma)
- HLTF (helicase like transcription factor)
- EDIL3 (EGF like and discoidin domains 3)
- MAPK8 (mitogen-activated protein kinase 8)
- INPP5E (inositol polyphosphate-5-phosphatase E)
- NPPB (natriuretic peptide B)
- ACTR1B (actin related protein 1B)
- HACD2 (3-hydroxyacyl-CoA dehydratase 2)
- NEK7 (NIMA related kinase 7)
- TNS3 (tensin 3)
- SCML2 (Scm polycomb group protein like 2)
- FBXO38 (F-box protein 38)
- ZNF451 (zinc finger protein 451)
- CPSF1 (cleavage and polyadenylation specific factor 1)
- FEM1B (fem-1 homolog B)
- ESPL1 (extra spindle pole bodies like 1, separase)
- ATE1 (arginyltransferase 1)
- HEG1 (heart development protein with EGF like domains 1)
- RNF38 (ring finger protein 38)
- SGSM3 (small G protein signaling modulator 3)
- MAP4K2 (mitogen-activated protein kinase kinase kinase kinase 2)
- STK3 (serine/threonine kinase 3)
- SP100 (SP100 nuclear body protein)
- RIC1 (RIC1 partner of RAB6A GEF complex)
- SNX5 (sorting nexin 5)
- PILRB (paired immunoglobin like type 2 receptor beta)
- PAX3 (paired box 3)
- RBM15 (RNA binding motif protein 15)
- PKN3 (protein kinase N3)
- HYOU1 (hypoxia up-regulated 1)
- GTF2A1 (general transcription factor IIA subunit 1)
- TCF12 (transcription factor 12)
- PDP1 (pyruvate dehydrogenase phosphatase catalytic subunit 1)
- ATF7IP (activating transcription factor 7 interacting protein)
- IQGAP3 (IQ motif containing GTPase activating protein 3)
- SLC25A24 (solute carrier family 25 member 24)
- BGLAP (bone gamma-carboxyglutamate protein)
- SEC24A (SEC24 homolog A, COPII component)
- PLCB3 (phospholipase C beta 3)
- NEDD4L (NEDD4 like E3 ubiquitin protein ligase)
- TP73 (tumor protein p73)
- AGRN (agrin)
- CENATAC (centrosomal AT-AC splicing factor)
- TRAF7 (TNF receptor associated factor 7)
- STRIP1 (striatin interacting protein 1)
- TONSL (tonsoku like, DNA repair protein)
- AGAP1 (ArfGAP with GTPase domain, ankyrin repeat and PH domain 1)
- MED15 (mediator complex subunit 15)
- HIPK1 (homeodomain interacting protein kinase 1)
- VPS28 (VPS28 subunit of ESCRT-I)
- CHFR (checkpoint with forkhead and ring finger domains)
- HIF1A (hypoxia inducible factor 1 subunit alpha)
- ZBTB17 (zinc finger and BTB domain containing 17)
- MADD (MAP kinase activating death domain)
- HNRNPH2 (heterogeneous nuclear ribonucleoprotein H2)
- LLGL1 (LLGL scribble cell polarity complex component 1)
- ARAP1 (ArfGAP with RhoGAP domain, ankyrin repeat and PH domain 1)
- CDH13 (cadherin 13)
- POLD1 (DNA polymerase delta 1, catalytic subunit)
- ARHGEF2 (Rho/Rac guanine nucleotide exchange factor 2)
- G3BP2 (G3BP stress granule assembly factor 2)
- FLII (FLII actin remodeling protein)
- FLNA (filamin A)
- XRCC1 (X-ray repair cross complementing 1)
- DMTF1 (cyclin D binding myb like transcription factor 1)
- ATF2 (activating transcription factor 2)
- SYVN1 (synoviolin 1)
- ITGB1 (integrin subunit beta 1)
- CITED2 (Cbp/p300 interacting transactivator with ED-rich tail 2)

Set: PMC4288173-supp Gku1278 nar-02107-v-2014-File010.xlsx-Up-Regulated Genes-Cytoplasmic
Study: PMC4288173
